# 2-acylglycerol O-acyltransferase activity

Organism: Schizosaccharomyces pombe
Source: Gene Ontology annotations
Aspect: molecular function
Evidence codes: EXP inferred from experiment; IEA electronic annotation

Catalysis of the reaction: acyl-CoA + 2-acylglycerol = CoA + diacylglycerol.

Genes annotated directly (1):
- dga1 (diacylglycerol O-acyltransferase Dga1): enables, EXP PMID:12963726; IEA

Identifier: GO:0003846
Parent terms: is a acylglycerol O-acyltransferase activity
